# mitochondrial unfolded protein response

Organism: Macaca mulatta
Source: Gene Ontology annotations
Aspect: biological process
Evidence codes: IBA biological aspect of ancestor; IEA electronic annotation

The series of molecular signals generated as a consequence of the presence of unfolded proteins in the mitochondrial matrix; results in transcriptional upregulation of nuclear genes encoding mitochondrial stress proteins.

Genes annotated directly (3):
- ABCB10 (ATP binding cassette subfamily B member 10): involved in, IEA
- HSPD1 (heat shock protein family D (Hsp60) member 1): involved in, IBA
- LOC693438 (heat shock 60kDa protein 1 (chaperonin)-like): involved in, IBA

Identifier: GO:0034514
Synonyms: mtUPR
Parent terms: is a cellular response to unfolded protein
